# bisphosphoglycerate 3-phosphatase activity

Organism: Mus musculus
Source: Gene Ontology annotations
Aspect: molecular function
Evidence codes: IEA electronic annotation; ISO sequence orthology; ISS sequence or structural similarity

Catalysis of the reaction: (2R)-2,3-bisphosphoglycerate + H2O = (2R)-2-phosphoglycerate + phosphate.

Genes annotated directly (1):
- Minpp1 (multiple inositol polyphosphate histidine phosphatase 1): enables, IEA; ISS; ISO

Identifier: GO:0034417
Parent terms: is a phosphatase activity
